Disease: IL10-related early-onset inflammatory bowel disease
Species: Homo sapiens
Database: GenCC gene-disease validity submissions
Identifier: MONDO:0016542

Genes (3):
- IL10 (interleukin 10): limited (autosomal recessive, Ambry Genetics); moderate (autosomal recessive, ClinGen) PMID:1578140 PMID:1827484; supportive (autosomal recessive, Orphanet) PMID:22549091; strong (autosomal recessive, PanelApp Australia) PMID:19890111 PMID:20951137
- IL10RA (interleukin 10 receptor subunit alpha): supportive (autosomal recessive, Orphanet) PMID:22549091
- IL10RB (interleukin 10 receptor subunit beta): supportive (autosomal recessive, Orphanet) PMID:22549091
